peptide hormone binding
Homo sapiens, Gene Ontology annotations

Binding to a peptide with hormonal activity in animals.

Identifier: GO:0017046
Synonyms: polypeptide hormone binding
Parent terms: is a hormone binding
Child terms with annotated genes: insulin binding (5); corticotropin-releasing hormone binding (2); adipokinetic hormone binding (2); calcitonin family binding (5); glucagon family peptide binding (1)
Aspect: molecular function
Evidence codes: IBA biological aspect of ancestor; IC inferred by curator; IDA direct assay; IEA electronic annotation; IPI physical interaction; ISS sequence or structural similarity; NAS non-traceable author statement

Genes annotated directly (26):
- GIPR (gastric inhibitory polypeptide receptor): enables, IPI with GIP PMID:17715056; IPI with GIP PMID:26572091; IEA
- PRLR (prolactin receptor): enables, IPI with GH1 PMID:7984244; IBA
- NPR1 (natriuretic peptide receptor 1): enables, IPI with NPPA PMID:1660465; IEA
- INHBA (inhibin subunit beta A): enables, IPI with FST PMID:16198295
- GHR (growth hormone receptor): enables, IPI with GH1 PMID:1549776; IPI with GH1 PMID:2825030; IPI with GH1 PMID:8943276; IPI with GH1 PMID:9571026; 1 more
- PTH1R (parathyroid hormone 1 receptor): enables, IDA PMID:19674967
- MC3R (melanocortin 3 receptor): enables, IBA; IEA
- GALR2 (galanin receptor 2): enables, IDA PMID:24517231; IPI with Galanin PMID:9832121
- NPR3 (natriuretic peptide receptor 3): enables, IPI with NPPA PMID:1660465; IPI with NPPB PMID:1660465; IPI with NPPC PMID:1660465; ISS; 1 more
- EDNRB (endothelin receptor type B): enables, IPI with EDN1 PMID:1713452; IPI with EDN3 PMID:1713452; IPI with EDN2 PMID:1713452
- ACVR1 (activin A receptor type 1): enables, NAS PMID:12702211
- CSF2RA (colony stimulating factor 2 receptor subunit alpha): enables, IBA
- CRHR2 (corticotropin releasing hormone receptor 2): enables, IBA
- SCTR (secretin receptor): enables, IPI with SCT PMID:7612008
- GHRHR (growth hormone releasing hormone receptor): enables, IPI with GHRH PMID:7680413; IEA
- CCKBR (cholecystokinin B receptor): enables, IPI with Cholecystokinin-8 PMID:7681836; IPI with GAST PMID:7681836
- NPR2 (natriuretic peptide receptor 2): enables, IPI with NPPC PMID:1660465; IPI with NPPC PMID:26980729; IBA; IEA
- NPY4R (neuropeptide Y receptor Y4): enables, IPI with PPY PMID:7493937; IPI with PYY PMID:7493937; IPI with PPY PMID:7592911; IPI with PYY PMID:7592911
- GALR1 (galanin receptor 1): enables, IDA PMID:24517231
- SLC40A1 (solute carrier family 40 member 1): enables, IPI with HAMP PMID:22682227; IDA (has input HAMP) PMID:29237594; IBA; IEA
- IL23R (interleukin 23 receptor): enables, IBA
- CCKAR (cholecystokinin A receptor): enables, IPI with Cholecystokinin-8 PMID:8503909
- GALR3 (galanin receptor 3): enables, IDA PMID:24517231; IPI with Galanin PMID:9832121
- LEPR (leptin receptor): enables, IPI with LEP (occurs in brain microvascular endothelial cell; part of leptin-mediated signaling pathway) PMID:27037668
- ECE1 (endothelin converting enzyme 1): enables, IC PMID:7864876
- VIPR1 (vasoactive intestinal peptide receptor 1): enables, IPI with Vasoactive intestinal peptide PMID:8390245

Genes annotated directly: enables, IEA (7):
- AVPR1A (arginine vasopressin receptor 1A)
- FSHR (follicle stimulating hormone receptor)
- GHSR (growth hormone secretagogue receptor)
- HCRTR1 (hypocretin receptor 1)
- HCRTR2 (hypocretin receptor 2)
- IDE (insulin degrading enzyme)
- RXFP2 (relaxin family peptide receptor 2)

Further genes annotated to more specific terms (13):
- APP (amyloid beta precursor protein)
- C2CD2L (C2CD2 like)
- CALCR (calcitonin receptor)
- CALCRL (calcitonin receptor like receptor)
- CMKLR1 (chemerin chemokine-like receptor 1)
- CMKLR2 (chemerin chemokine-like receptor 2)
- CRHBP (corticotropin releasing hormone binding protein)
- CRHR1 (corticotropin releasing hormone receptor 1)
- IGF1R (insulin like growth factor 1 receptor)
- INSR (insulin receptor)
- PIK3R1 (phosphoinositide-3-kinase regulatory subunit 1)
- RAMP1 (receptor activity modifying protein 1)
- RAMP2 (receptor activity modifying protein 2)
